# ubiquitin-dependent SMAD protein catabolic process (GO:0030579)

Organism: Rattus norvegicus
Source: miEAA, GO Annotations indirect mature

microRNAs (1):
rno-miR-503-5p
